# iron storage pathway

Organism: Rattus norvegicus
Source: Rat Genome Database Pathway Ontology annotations
Evidence codes: ISO sequence orthology

The main storage system for iron is represented by ferritin. The iron entering the cell is in its ferrous Fe(II) form. It is oxidized to the stored ferric Fe(III) by the oxidase activity of ferritin heavy chain. Neuromelanin pigment, abundant in the dopaminergic neurons of the substantia nigra, is known as a metal chelator and is the storage form of iron in these cells.

Genes annotated directly (5):
- Fth1 (ferritin heavy chain 1): ISO PMID:25119494; ISO PMID:25661197
- Ftl1 (ferritin light chain 1): ISO PMID:25119494; ISO PMID:25661197
- Ftmt (ferritin mitochondrial): ISO PMID:25661197
- Pcbp1 (poly(rC) binding protein 1): ISO PMID:25661197; ISO PMID:26725301
- Pcbp2 (poly(rC) binding protein 2): ISO PMID:25661197; ISO PMID:26725301

Identifier: PW:0000592
Parent terms: part of iron homeostasis pathway
